GO term: embryo implantation
Species: Sus scrofa
Database: Gene Ontology annotations
Description: Attachment of the blastocyst to the uterine lining.
Identifier: GO:0007566
Synonyms: blastocyst implantation
Parent terms: is a reproductive process; part of multicellular organism development; part of female pregnancy
Child terms with annotated genes: trophoblast cell migration (3)
Aspect: biological process
Evidence codes: IEA electronic annotation; ISS sequence or structural similarity

Genes annotated directly (4):
- EMP2 (epithelial membrane protein 2): involved in, IEA
- FUT7 (fucosyltransferase 7): involved in, IEA
- SOD1 (superoxide dismutase 1): involved in, ISS
- TPPP3 (tubulin polymerization promoting protein family member 3): involved in, IEA

Further genes annotated to more specific terms (3):
- MMP2 (matrix metallopeptidase 2)
- SMAD2 (SMAD family member 2)
- TGFBR1 (transforming growth factor beta receptor 1)
